USP15 (Homo sapiens): relations recorded in MSigDB transcription factor motif sets

USP15 has its expression controlled by EGR1; EGR2; EGR3; GATA1; IL10; MAX; MEIS1; MYC; MYOD1; SP1; TCF3; TGIF1; ZEB1.